Organism: Xenopus tropicalis
Source: Gene Ontology annotations
Aspect: biological process
Evidence codes: IBA biological aspect of ancestor

Genes annotated directly (3):
- trmt10a (tRNA methyltransferase 10A): involved in, IBA
- trmt5 (tRNA methyltransferase 5): involved in, IBA
- trmt10b (tRNA methyltransferase 10B): involved in, IBA

GO term: tRNA N1-guanine methylation
The process whereby a guanine in tRNA is methylated at position N1 of the guanine.
Identifier: GO:0002939
Parent terms: is a tRNA methylation
